Organism: Homo sapiens
Source: miEAA, miRBase Seed family mature

microRNAs (2):
hsa-miR-3164, hsa-miR-6820-3p

microRNA set: GUGACUU
